# TG(20:2n6/20:1(11Z)/20:4(5Z,8Z,11Z,14Z))

Organism: Homo sapiens
Source: Harmonizome dataset HMDB Metabolites of Enzymes
Set type: metabolite
Association: protein-metabolite associations by manual literature curation
Measurement: association by literature curation

Genes (34):
- CETP (cholesteryl ester transfer protein)
- PLB1 (phospholipase B1)
- MOGAT2 (monoacylglycerol O-acyltransferase 2)
- CD36 (CD36 molecule (CD36 blood group))
- CES1 (carboxylesterase 1)
- MTTP (microsomal triglyceride transfer protein)
- APOA1 (apolipoprotein A1)
- APOE (apolipoprotein E)
- LIPG (lipase G, endothelial type)
- MOGAT3 (monoacylglycerol O-acyltransferase 3)
- MOGAT1 (monoacylglycerol O-acyltransferase 1)
- APOA5 (apolipoprotein A5)
- LPL (lipoprotein lipase)
- SLC27A1 (solute carrier family 27 member 1)
- PNLIPRP2 (pancreatic lipase related protein 2 (gene/pseudogene))
- CPT1B (carnitine palmitoyltransferase 1B)
- PNPLA3 (patatin like domain 3, 1-acylglycerol-3-phosphate O-acyltransferase)
- PNLIP (pancreatic lipase)
- MGLL (monoglyceride lipase)
- LIPA (lipase A, lysosomal acid type)
- PNLIPRP1 (pancreatic lipase related protein 1)
- CPT2 (carnitine palmitoyltransferase 2)
- LIPE (lipase E, hormone sensitive type)
- APOC3 (apolipoprotein C3)
- APOB (apolipoprotein B)
- P4HB (prolyl 4-hydroxylase subunit beta)
- DGAT2 (diacylglycerol O-acyltransferase 2)
- LIPF (lipase F, gastric type)
- DGAT1 (diacylglycerol O-acyltransferase 1)
- LIPC (lipase C, hepatic type)
- CPT1A (carnitine palmitoyltransferase 1A)
- CEL (carboxyl ester lipase)
- PNPLA4 (patatin like domain 4, phospholipase and triacylglycerol lipase)
- APOA4 (apolipoprotein A4)

Link: http://www.hmdb.ca/metabolites/HMDB53409
